Organism: Rattus norvegicus
Source: Alliance of Genome Resources disease annotations
Evidence codes: IEA electronic annotation; IMP mutant phenotype

Associated genes (5):
- Serpine1 (serpin family E member 1): implicated via orthology, IEA based on SERPINE1 (Hsa)
- Ccn2 (cellular communication network factor 2): marker via orthology, IEA based on CCN2 (Hsa)
- Brf1 (BRF1 general transcription factor IIIB subunit): implicated, IMP PMID:18456653
- Antxr2 (ANTXR cell adhesion molecule 2): implicated via orthology, IEA based on ANTXR2 (Hsa)
- Pdgfra (platelet derived growth factor receptor alpha): implicated via orthology, IEA based on PDGFRA (Hsa)

Further genes annotated to more specific terms (16):
- Ada (adenosine deaminase)
- Apc (APC regulator of WNT signaling pathway)
- Bcl2l1 (Bcl2-like 1)
- Bet1l (Bet1 golgi vesicular membrane trafficking protein-like)
- Col4a1 (collagen type IV alpha 1 chain)
- Col4a2 (collagen type IV alpha 2 chain)
- Col6a3 (collagen type VI alpha 3 chain)
- Dapk1 (death associated protein kinase 1)
- Gstm2 (glutathione S-transferase mu 2)
- Gstm5l (glutathione S-transferase, mu 5-like)
- Irs1 (insulin receptor substrate 1)
- Men1 (menin 1)
- Ntm (neurotrimin)
- Nuak1 (NUAK family kinase 1)
- Tnrc6b (trinucleotide repeat containing adaptor 6B)
- Tsc2 (TSC complex subunit 2)

Disease: fibroma
A connective tissue benign neoplasm composed of fibrous or connective tissues that derives from mesenchymal tissue.
Identifier: DOID:0050871
Synonyms: fibromas; fibromatoses; fibromatosis; Fibromyxoma; fibromyxomas; myxofibroma
Parent terms: is a connective tissue benign neoplasm; is a Fibrous Tissue Neoplasms
Child terms with annotated genes: uterine fibroid (14); ossifying fibroma (1); Aggressive Fibromatosis (1)
